# CBX2 K562 HG19

Organism: Homo sapiens
Source: ChEA3, ENCODE ChIP-seq library
Content: genes bound by the factor in one ENCODE ChIP-seq experiment

Putative targets (1787):
A2M, A4GALT, A4GNT, AACS, AADACL3, ABCB10, ABCC11, ABCG1, ABCG2, ABCG5, ABHD1, ABHD17C, ABHD5, ABHD6, ABI3, ABRA, ACAA2, ACACB, ACBD7, ACO1, ACOT12, ACP7, ACTR3C, ACVR1B, ACVR2A,
ACY3, ADAM30, ADAMTS7, ADAMTSL2, ADAP1, ADAR, ADARB1, ADARB2, ADARB2-AS1, ADCK2, ADCYAP1, ADGRA2, ADGRD2, ADGRE3, ADGRF2P, ADGRG2, ADGRG6, ADGRG7, ADGRV1, ADH4, ADIG, ADRA1A, ADRA2B, ADRA2C, AFG2B,
AFG3L2, AGR2, AGTPBP1, AHSG, AIF1L, AIFM3, AIRE, AK9, AKAP5, AKAP7, ALDH3A2, ALDOB, ALOX15, ALPG, ALPK2, ALPL, ALX3, AMBN, AMTN, ANK3, ANKRD19P, ANKRD26P1, ANKRD29, ANKRD30BL, ANKRD31,
ANKRD33B, ANKRD34B, ANKRD44, ANKRD55, ANKRD6, ANKRD62P1-PARP4P3, ANKS1B, ANKUB1, ANP32A, ANTXR1, ANTXRL, ANXA13, ANXA3, AOX2P, AP1M2, AP2M1, APBA1, APBB1, APCDD1L, APLN, APLP2, APOL3, APPL1, AQP6, AQP8,
ARFGEF3, ARHGAP10, ARHGAP22, ARHGAP24, ARHGAP36, ARHGAP40, ARHGEF10, ARHGEF10L, ARHGEF26, ARHGEF26-AS1, ARHGEF3, ARHGEF33, ARHGEF38, ARHGEF4, ARHGEF40, ARHGEF6, ARHGEF7, ARID3B, ARID5B, ARMCX2, ARMCX4, ARMS2, ARSB, ARX, ASAP1,
ASB14, ASCL3, ASCL4, ASIC1, ASNSD1, ASPA, ATCAY, ATF3, ATOH1, ATOH7, ATOH8, ATP10D, ATP1A2, ATP4B, ATP6V0A4, ATP6V0CP3, ATP6V0E2, ATP7A, ATP8A2, ATP9B, ATXN1, ATXN7L1, AVPR1B, AVPR2, BAMBI,
BARHL1, BARHL2, BARX1, BCL11A, BCL11B, BCO1, BCO2, BEGAIN, BEND2, BEND6, BET1, BEX2, BEX3, BHLHE23, BHLHE41, BICDL1, BICDL2, BIN1, BMAL1, BMAL2, BMI1, BMPR1B, BNC1, BOD1L1, BOK,
BOK-AS1, BPIFC, BPNT2, BRD3, BTBD9, C1QB, C1QL1, C1QTNF2, C7, CA3, CA4, CA5BP1, CABLES1, CACNB4, CACNG4, CACNG8, CALB1, CALCA, CALCR, CAMK1D, CAMK1G, CAMK2A, CAMK2B, CAMK2N2, CAMSAP2,
CAMSAP3, CAMTA1, CAP2, CAPN5, CAPN7, CAPZA2, CAST, CAVIN4, CBR3, CCDC140, CCDC158, CCDC38, CCDC39, CCDC63, CCDC73, CCDC92, CCK, CCL21, CCL22, CCN6, CCNA1, CCND1, CCNJL, CCR5, CCSER2,
CCT6B, CD109, CD300LF, CD302, CD38, CD8A, CDC27, CDC42EP3, CDC50B, CDCA7, CDCA7L, CDH3, CDK6, CDKL5, CDKN1C, CDKN2C, CDO1, CDS1, CECR2, CECR3, CECR7, CEP41, CEP55, CEP72, CERS6,
CETN1, CETP, CFAP58, CFAP65, CFAP74, CGA, CGB7, CHD7, CHDH, CHGB, CHI3L1, CHN1, CHN2, CHRNA9, CHRND, CHST1, CHST11, CHST4, CHST6, CHURC1, CIBAR1, CIBAR1-DT, CIDEA, CKLF-CMTM1, CKMT2,
CLDN25, CLEC2L, CLGN, CLPTM1L, CLSTN1, CLTCL1, CNDP1, CNOT3, CNOT4, CNPY1, CNR1, CNTFR, CNTNAP2, COBL, COG2, COL19A1, COL27A1, COL8A1, COLEC12, COLQ, COMP, COMT, COMTD1, COPB2, COPG2,
COQ2, COQ4, COX16, COX7B, COX8C, COXFA4L2, CPEB2, CPLX4, CPNE6, CPT1A, CRABP1, CRB1, CRISPLD2, CRKL, CRMP1, CRNKL1, CRYGC, CRYZL1, CSF1R, CSGALNACT2, CSH1, CSNK1A1L, CST11, CTAGE10P, CTNNB1,
CTNNBL1, CTRB2, CTSLP8, CTTNBP2, CTTNBP2NL, CTXN3, CUEDC1, CUX2, CWH43, CXADR, CXCL1, CXCR3, CXCR4, CXXC4, CYLD, CYP27A1, CYP4F22, CYP4X1, CYRIA, CYS1, DAB2, DACH1, DACT1, DCAF5, DCDC1,
DCDC2, DCHS1, DCLK1, DCLK2, DCLK3, DCN, DCTN3, DDC, DDX52, DEFB135, DENND11, DENND2B, DEPTOR, DGAT2, DGCR11, DGCR2, DGCR5, DGCR6L, DGKG, DGKI, DGKZ, DISC1, DKK3, DKK4, DLEC1,
DLG3, DLK2, DLX6-AS1, DMRT1, DMRTA2, DMXL2, DNAH11, DNAH12, DNAH17, DNAH2, DNAH5, DNAH8, DNAJC24, DNAJC5G, DNM1P35, DNM3, DNTT, DOCK3, DPYD, DPYS, DRC2, DRD1, DRD2, DSG3, DUSP15,
DUSP19, DUSP22, DUSP26, DUSP9, DYNC2H1, E2F6, E2F8, EBF4, EDARADD, EDC3, EDN1, EDN2, EFCAB3, EFCAB5, EFCC1, EFEMP1, EFR3B, EGF, EGFEM1P, EGFLAM, EGLN1, EHF, EIF2AK4, EIF4E1B, EIF4E3,
EIF4EBP2, ELAPOR1, ELN, ELOVL7, ELP1, EMBP1, EMILIN2, EML1, EML4, EML5, EML6, EMP1, EMP2, EMX1, EMX2, EMX2OS, EN1, ENAH, ENAM, ENC1, ENDOV, ENO4, ENPEP, ENPP6, ENTPD3,
ENTPD4, ENTREP1, EPHA8, EPHB2, EPN3, EPSTI1, ERC2, ERCC6L, ERICH1, ERN2, ERO1B, ERRFI1, ESRP1, ESS2, ETNPPL, ETS2, ETV5, EVX1, EVX2, F3, F5, FA2H, FAF1, FAIM, FAM131C,
FAM163B, FAM167A, FAM181A-AS1, FAM238C, FAM32A, FAM78A, FAM89A, FAT1, FBLIM1, FBLN2, FBLN5, FBLN7, FBP1, FBP2, FBXL2, FBXO16, FBXO21, FBXO25, FBXO32, FBXO34, FBXO39, FBXO40, FBXO43, FBXW4P1, FCAMR,
FCAR, FCGBP, FEM1A, FFAR1, FFAR2, FGD1, FGD4, FGF19, FGF2, FGF9, FGL2, FHAD1, FHDC1, FHL1, FHL2, FIG4, FIGLA, FIGNL2, FILIP1, FKBP1B, FLT1, FLT3, FMNL2, FMR1, FN1,
FNBP1, FNDC4, FNDC5, FNIP2, FOS, FOXB1, FOXD2-AS1, FOXE1, FOXI3, FOXL1, FOXN3, FOXN4, FOXP3, FRAS1, FRG1, FRG1BP, FRMD6-AS1, FRMD8P1, FRY, FRZB, FST, FTCDNL1, FTX, FUT3, FYN,
FZD1, FZD10-AS1, FZD6, GAB1, GADD45B, GAGE10, GAL, GALNT8, GAN, GAPDHS, GAREM1, GARIN1A, GARNL3, GAS2, GAS6-DT, GASK1A, GATA3, GATA4, GATB, GCK, GCKR, GCM1, GEM, GFI1, GFOD1,
GFPT2, GFRA4, GGTA1P, GH2, GHRH, GIMAP7, GLB1L2, GLB1L3, GLDC, GLT1D1, GLT8D2, GLYCAM1, GML, GNA14, GNAL, GNAO1, GNAT2, GNAZ, GNB1L, GNB2, GNB4, GNB5, GNG11, GNG12, GNG2,
GNG4, GNG7, GNGT2, GNL2, GNLY, GOLGA8IP, GORAB, GPC3, GPR101, GPR107, GPR119, GPR132, GPR142, GPR143, GPR155, GPR157, GPR161, GPR171, GPR173, GPR176, GPR27, GPR37L1, GPR4, GPR45, GPR50,
GPR55, GPR63, GPR78, GPR82, GPR87, GPR88, GPRC5A, GPSM2, GRAMD1C, GREB1, GREM1, GRHL3, GRIN1, GRK3, GRK5, GSC, GSC2, GSDME, GSTCD, GUCY2D, GXYLT1, HABP4, HAL, HAND2, HAND2-AS1,
HAP1, HAS3, HCAR1, HCAR2, HCAR3, HCK, HDAC4, HDAC9, HDHD5-AS1, HECA, HEG1, HERC6, HES2, HESX1, HEY2, HEYL, HGFAC, HHIPL2, HIF1A, HIF3A, HIGD1A, HIGD1B, HIPK2, HIVEP3, HK1,
HLA-L, HLF, HMCN1, HMGA1P7, HMGB3P1, HMGCS2, HMGXB3, HNF1A-AS1, HOMER1, HOPX, HOTTIP, HOXA11, HOXA11-AS, HOXA7, HOXB13, HOXC10, HOXC11, HOXC12, HOXC13, HOXD1, HOXD4, HOXD8, HPGD, HPS3, HPSE2,
HRH1, HRK, HS6ST3, HSD11B1, HSD11B2, HSD17B13, HSD17B2, HSF5, HSPA12B, HTR1D, HTR3B, HTR3D, HTR6, HTR7, HTT-AS, HUWE1, IFFO2, IFT70B, IGF2, IGFBPL1, IGFL1, IGFL2, IGFL3, IGFL4, IGFN1,
IGIP, IGSF3, IGSF9, IKZF3, IL12B, IL17D, IL17F, IL17RB, IL20RA, IL22RA1, ILDR2, IMPDH1, INHBB, INO80C, IPO5, IQSEC2, IRAK3, IRF5, IRF8, ITGA2, ITGA3, ITGB5, ITGB8, ITPR1, ITPRIPL1,
ITSN1, JAM2, JAM3, JCAD, JDP2, JMY, JPH2, KAAG1, KANK1, KANK3, KATNAL2, KAZN, KBTBD11, KCNAB1, KCNC4, KCNG2, KCNG3, KCNH3, KCNJ15, KCNJ2, KCNJ2-AS1, KCNJ6, KCNJ8, KCNMB4, KIAA0232,
KIAA0319L, KIAA1210, KIF17, KIF19, KIF1B, KIR3DX1, KIRREL2, KIT, KITLG, KLB, KLF17, KLF5, KLF6, KLHL2, KLHL40, KLHL41, KLK12, KLRG2, KNDC1, KRAS, KRT1, KRT26, KRT28, KRT74, KRT77,
KRTAP10-2, KRTAP10-3, KRTAP10-4, KRTAP12-1, KRTDAP, L1TD1, L3MBTL1, LAIR1, LAIR2, LAMA3, LAMC1, LARP1, LARS2, LBP, LBX1, LBX1-AS1, LEF1, LENG9, LEP, LEUTX, LGALS3, LGALS8, LGI1, LGI2, LGI3,
LHFPL2, LHFPL4, LHFPL5, LHFPL6, LHX6, LILRA6, LILRB4, LIMS2, LINC00028, LINC00242, LINC00303, LINC00310, LINC00526, LINC01121, LMOD3, LNPEP, LNX1, LNX2, LONRF2, LONRF3, LRAT, LRFN5, LRIG1, LRIT1, LRIT2,
LRP12, LRP4, LRRC2, LRRC3, LRRC31, LRRC32, LRRC61, LRRD1, LRRIQ4, LRRK1, LRRTM1, LTBP2, LUC7L2, LY75-CD302, LYPD6B, LYSMD2, LYSMD4, MAB21L1, MAGED2, MAGT1, MALT1, MAML3, MANSC4, MAOB, MAP6,
MAP7, MAP7D2, MAP7D3, MAPK1, MAPRE2, MAPT, MARCHF10, MARCKS, MARK1, MARVELD3, MAS1, MASP1, MATK, MCF2L, MCOLN3, MCTP1, MCUB, MDFI, MDS2, ME3, MEGF6, MEOX1, MET, METTL21C, MFAP3,
MFAP5, MFSD2A, MGAT4A, MICU2, MID1, MIER3, MINAR1, MIR10B, MIR1193, MIR1286, MIR129-1, MIR129-2, MIR153-2, MIR17HG, MIR190A, MIR200A, MIR200B, MIR208A, MIR208B, MIR211, MIR2110, MIR2116, MIR23C, MIR299, MIR29A,
MIR29B1, MIR3126, MIR3141, MIR3142, MIR3145, MIR3154, MIR3183, MIR3185, MIR3197, MIR331, MIR335, MIR3648-1, MIR3650, MIR3665, MIR3907, MIR3941, MIR3973, MIR3975, MIR424, MIR4251, MIR4252, MIR4254, MIR4260, MIR4270, MIR4273,
MIR4277, MIR4281, MIR4285, MIR4287, MIR4288, MIR429, MIR4297, MIR4298, MIR4301, MIR4306, MIR4310, MIR4311, MIR4423, MIR4446, MIR4457, MIR4475, MIR4476, MIR4508, MIR4701, MIR4780, MIR4783, MIR4787, MIR4790, MIR494, MIR503,
MIR503HG, MIR504, MIR543, MIR548D2, MIR548F1, MIR548H4, MIR596, MIR663A, MIR663B, MIR9-3, MKI67, MKRN2, MKRN3, MKRN7P, MLLT10P1, MMADHC, MMD, MMP25, MMP9, MMS19, MND1, MOSPD1, MOXD1, MPZL2, MPZL3,
MRGPRD, MRGPRX4, MRPS33, MRPS35, MSGN1, MSRB2, MSRB3, MST1P2, MT1E, MT1L, MT1M, MTLN, MTMR9, MTUS1, MUC13, MUC20, MUCL3, MYADM, MYBL1, MYBPC1, MYBPHL, MYCBPAP, MYCL, MYL2, MYLK4,
MYO6, MYOF, MYOG, MYOM2, MYOT, MYPN, MYT1, MYZAP, NAA20, NAA30, NAALAD2, NADK2, NAGPA, NANOG, NAV2, NBL1, NBPF1, NBPF10, NCALD, NCAM2, NCDN, NDP, NDRG4, NECAB1, NECTIN1,
NEDD1, NEDD9, NEK3, NEK5, NEO1, NEURL1B, NEUROG2, NEXN, NFATC2, NGFR, NHLH2, NIBAN1, NIPAL1, NIPAL4, NKAIN1, NKAPP1, NKX2-2, NKX2-4, NKX3-1, NLRC5, NLRP9, NME5, NMRK2, NMT2, NOD2,
NOG, NOP10, NOP14, NOS1AP, NOS2, NOTCH2, NOTCH2NLA, NPDC1, NPFFR1, NPR3, NPTX1, NPY5R, NPY6RP, NR1H4, NR2C2, NR2E1, NR2E3, NR2F1, NR3C2, NR4A1, NRCAM, NRF1, NRN1, NRP1, NSG1,
NSMCE3, NSUN7, NT5C1A, NTF4, NTN4, NUAK2, NUDT9P1, NWD1, NXF3, NXF4, NXPH4, NYNRIN, OAF, OAS1, OAS2, OAS3, OASL, OCLN, OLFML1, OLIG2, OLR1, OOEP, OPHN1, OPTC, OR10A5,
OR10G2, OR10G3, OR10G7, OR10H1, OR10H3, OR10H5, OR10P1, OR1J1, OR1K1, OR1M1, OR1Q1, OR2K2, OR2S2, OR2W1, OR2Y1, OR51E2, OR5C1, OR6S1, OR6V1, OR7A17, OR7G2, OR8S1, OR9A2, ORM1, OSBPL1A,
OSBPL6, OSMR, OSR1, OTC, OTOP1, OTP, OTULINL, OTX2-AS1, OXR1, OXTR, PABPC3, PACSIN3, PADI4, PAG1, PAK1, PALD1, PAM, PAMR1, PANX1, PAPLN, PAPPA, PARD3, PARP1, PARP4, PARVA,
PARVG, PAX1, PAX2, PAX3, PAX4, PAX5, PAX6, PAX7, PAX8, PBLD, PCBD1, PCBP3, PCDHGC4, PCNX1, PCOLCE2, PDC, PDE1B, PDE9A, PDGFRB, PDK2, PDLIM3, PDX1, PDZD4, PDZK1, PEBP4,
PEG10, PELI2, PGAP1, PGC, PGLYRP1, PGLYRP3, PGM5, PGM5-AS1, PGPEP1L, PHACTR2, PHEX, PHF21B, PHF24, PHF2P1, PHGDH, PHLDA3, PHOX2B, PI16, PIAS1, PIK3CD, PITPNM3, PIWIL2, PIWIL3, PJA1, PKD1L1,
PKD1L3, PKD2, PLA2G1B, PLA2G5, PLAGL1, PLCG2, PLCL2, PLEKHA1, PLEKHA6, PLEKHA7, PLEKHB1, PLEKHD1, PLEKHG3, PLEKHG4B, PLEKHO1, PLLP, PLPP1, PLPP6, PLPP7, PLSCR4, PODN, PODXL, POM121L4P, POMC, POP5,
POU6F2, PPA2, PPARD, PPARG, PPCS, PPDPF, PPIC, PPIE, PPIH, PPM1E, PPM1F, PPM1H, PPP1R13B, PPP1R14C, PPP1R36, PPP1R42, PPP2R3A, PPP4R4, PRAME, PRDM1, PRDM14, PRELID3A, PRELID3B, PREX1, PREX2,
PRICKLE1, PRKG1, PRMT8, PRODH, PROX1, PRPF18, PRRC2C, PRRG4, PRSS23, PRSS3, PRSS42P, PRSS46P, PSMA8, PSMD5, PTGDR, PTGER4, PTGES, PTGIS, PTGR1, PTGS1, PTGS2, PTH1R, PTH2R, PTPN21, PTPN3,
PTPRF, PTPRM, PTPRN, PTPRN2, PTPRS, PTPRU, PVALEF, PXDC1, PYGO1, QPCT, QRFP, RAB15, RAB17, RAB3GAP2, RAB3IP, RAB6D, RAD21L1, RALB, RALGPS1, RALGPS2, RANBP3L, RAPH1, RARB, RASAL3, RASSF2,
RASSF4, RASSF8, RAVER2, RAX, RBM46, RBMS1, RBP1, RBP3, RBPMS, RCN2, RELN, REP15, REPS2, REREP3, REST, RETREG1, RFLNA, RFPL1, RFPL3S, RFTN2, RFX6, RGS9, RHBDL3, RHCG, RHOH,
RIIAD1, RIMKLA, RIPK4, RIPOR2, RLBP1, RLIM, RNASE3, RNASEH1-DT, RNF113B, RNF125, RNF144B, RNF182, RNF183, RNF222, RNU5E-1, ROBO2, ROCK1P1, ROPN1L, RP9, RPL17, RPL21, RPL22, RPL23AP32, RPL31, RPL38,
RPRML, RPS26P11, RPS6KA3, RPTOR, RRAS2, RRS1, RS1, RTKN2, RTL5, RTL9, RTN4R, RTN4RL2, RUNDC3A, RUNX1, RUNX3, RXFP1, RXRG, S100A8, S1PR1, SAA2, SAA2-SAA4, SAA3P, SACK1C, SACS, SARM1,
SASH1, SAXO6, SC5D, SCARA3, SCD5, SCGB1D1, SCIN, SCMH1, SCML2, SCML4, SCN1A, SCN2B, SCN4B, SCN5A, SCN7A, SCN8A, SCN9A, SCNN1G, SCP2, SDC1, SDC2, SDHB, SEC61G, SELE, SELENOK,
SEMA3A, SEMG2, SENP8, SERPINE2, SERTAD4, SESN3, SESTD1, SETD7, SFRP2, SFTA3, SFTPC, SFXN1, SGCE, SGCG, SGK3, SGPL1, SGPP1, SH2D4B, SH2D5, SH2D7, SH3BGR, SH3BGRL2, SH3RF1, SH3RF2, SHISA7,
SHISAL2B, SHROOM3, SIDT1, SIGMAR1, SINHCAF, SIRPB2, SIX6, SKOR1, SLAIN1, SLC13A4, SLC15A3, SLC16A10, SLC16A6, SLC17A7, SLC17A8, SLC1A2, SLC22A14, SLC22A15, SLC22A17, SLC25A1, SLC25A13, SLC25A18, SLC25A26, SLC25A31, SLC25A33,
SLC25A38, SLC25A43, SLC25A52, SLC26A3, SLC26A4, SLC26A5, SLC26A7, SLC26A8, SLC26A9, SLC30A3, SLC30A4, SLC32A1, SLC35D3, SLC36A1, SLC37A1, SLC3A1, SLC41A1, SLC41A2, SLC44A2, SLC4A11, SLC4A8, SLC67A1-AS, SLC6A13, SLC6A5, SLC7A3,
SLC7A4, SLC9A2, SLC9A4, SLCO4A1, SLFN11, SLPI, SMAD1, SMAD3, SMAD7, SMAD9, SMARCA1, SMARCD3, SMPDL3A, SMTNL2, SNAI2, SNCAIP, SNCB, SNORA24, SNORA26, SNORA27, SNORA54, SNORA72, SNORD113-5, SNORD113-6, SNORD113-7,
SNORD113-9, SNORD114-6, SNORD32B, SNTG2, SNX16, SNX18, SNX24, SNX31, SOBP, SORCS1, SOWAHB, SOWAHD, SOX21, SOX5, SPATA18, SPATA22, SPATA7, SPECC1, SPIC, SPINK2, SPNS3, SPO11, SPP1, SPSB1, SPTBN1,
SRGAP1, SSBP1, SSBP2, SSTR2, ST3GAL6, STARD5, STEAP3, STK31, STMND1, STRA8, STT3B, STX11, STXBP3, STXBP5L, SULT6B1, SUPT20H, SUSD4, SV2B, SVOPL, SYCP1, SYNE2, SYPL1, SYPL2, SYTL2, TAC1,
TACC1, TACR2, TAFA2, TAFA4, TAGAP, TAL1, TAMM41, TARBP1, TAS1R2, TAS2R8, TBC1D1, TBC1D30, TBX19, TBX20, TBX3, TBXAS1, TCAF1, TCEAL1, TDH, TDRD7, TEAD1, TEKT3, TESC, TESK2, TFAMP1,
TFAP2A, TFF1, TFF2, TFF3, TFPI2, TG, TGFA, TGM4, TGM7, THBS2, THBS4, THEM5, THSD1, TIGD6, TLCD4-RWDD3, TLCD5, TLL2, TLR2, TLR6, TLR8-AS1, TM4SF18, TM4SF20, TM9SF4, TMC2, TMC3,
TMC7, TMEFF1, TMEFF2, TMEM117, TMEM121, TMEM121B, TMEM150C, TMEM158, TMEM170B, TMEM174, TMEM176A, TMEM176B, TMEM178A, TMEM185A, TMEM191A, TMEM201, TMEM202, TMEM212, TMEM213, TMEM215, TMEM229B, TMEM35A, TMEM38B, TMEM45A, TMEM59L,
TMEM72-AS1, TMEM8B, TMIE, TMOD1, TMOD2, TMPRSS2, TMPRSS3, TMPRSS4, TMPRSS6, TMSB15B, TNFRSF10D, TNFRSF19, TNFSF4, TOP3B, TOX, TPD52, TPH1, TPM1, TPSD1, TPST1, TPTEP1, TRAF1, TRIO, TRPC3, TRPM2,
TRPM6, TRUB2, TSC22D1, TSHZ2, TSPAN5, TSPAN8, TSPEAR, TTC21B, TTL, TTLL6, TTLL9, TUBA1A, TUBB8, TUBGCP3, TWF1, TXLNB, UBE2E1, UBE2E2, UBE2E3, UBE2J1, UBE2L6, UBE2Q1, UBE2V2, UBN2, UCMA,
UCP1, UGP2, UGT1A9, UMODL1, UNCX, UPK3A, UPP1, URAD, URB1, USP18, USP44, USP49, UTP25, VASH1, VAX2, VCAN, VEGFD, VGLL2, VGLL4, VPREB1, VRK1, VRTN, VSNL1, VSTM5, VSX2,
VWA3B, WASF3, WDR54, WDR74, WFDC1, WFDC2, WFDC3, WFDC5, WIPF1, WNK2, WNK3, WNT1, WNT16, WNT2, WNT4, XG, XGY2, YIPF5, YIPF6, ZAN, ZBP1, ZBTB21, ZBTB40, ZBTB8A, ZC3H12C,
ZCCHC18, ZDBF2, ZDHHC1, ZDHHC11, ZDHHC23, ZDHHC8, ZFHX2, ZFHX3, ZFHX4, ZFPM2, ZIC1, ZMYND11, ZNF280A, ZNF280B, ZNF295-AS1, ZNF385B, ZNF423, ZNF521, ZNF536, ZNF595, ZNF618, ZNF718, ZNF74, ZNF746, ZNF767P,
ZNF777, ZNF783, ZNF827, ZNF830, ZNF831, ZNF853, ZNF860, ZNF862, ZPBP2, ZSWIM2, ZSWIM5, ZW10
